microRNA set: peripheral nervous system development
Species: Homo sapiens
Database: miEAA, miRPathDB GO Biological process mature

microRNAs (12):
hsa-miR-126-3p, hsa-miR-301a-5p, hsa-miR-22-3p, hsa-miR-1296-5p, hsa-miR-21-5p, hsa-miR-99a-5p, hsa-miR-6853-5p, hsa-miR-148a-3p, hsa-miR-29a-3p, hsa-miR-5701, hsa-miR-6887-5p, hsa-miR-9-5p
